Organism: Bos taurus
Source: Gene Ontology annotations
Aspect: molecular function
Evidence codes: IEA electronic annotation; ISS sequence or structural similarity

Genes annotated directly (1):
- MYOD1 (myogenic differentiation 1): enables, ISS

Genes annotated directly: enables, IEA (17):
- ASCL1
- ASCL2
- BHLHE40 (basic helix-loop-helix family member e40)
- BHLHE41 (basic helix-loop-helix family member e41)
- FOXH1 (forkhead box H1)
- HAND1 (heart and neural crest derivatives expressed 1)
- ID3 (inhibitor of DNA binding 3)
- MAP3K10 (mitogen-activated protein kinase kinase kinase 10)
- NCAPG2 (non-SMC condensin II complex subunit G2)
- SCX
- SIRT1 (sirtuin 1)
- SMAD3 (SMAD family member 3)
- TCF12
- TCF15
- TCF21
- TWIST1
- USF1

Further genes annotated to more specific terms (2):
CREBBP KDM1A

GO term: bHLH transcription factor binding
Binding to a basic Helix-Loop-Helix (bHLH) superfamily of transcription factors, important regulatory components in transcriptional networks of many developmental pathways.
Identifier: GO:0043425
Parent terms: is a DNA-binding transcription factor binding
Child terms with annotated genes: MRF binding (4)
